17072341-Table1
Homo sapiens, Harmonizome dataset GeneSigDB Published Gene Signatures

Study: PMID:17072341
Link: http://genesigdb.org/genesigdb/signaturedetail.jsp?signatureId=17072341-Table1
Set type: PubMedID
Association: gene-PubMedID associations by PubMedID of publication reporting gene signature
Measurement: association by data aggregation

Genes (27):
- ADGRL2 (adhesion G protein-coupled receptor L2)
- ANO3 (anoctamin 3)
- CCDC171 (coiled-coil domain containing 171)
- CDH2 (cadherin 2)
- CEMIP2 (cell migration inducing hyaluronidase 2)
- CKLF (chemokine like factor)
- COL11A1 (collagen type XI alpha 1 chain)
- CYP1B1 (cytochrome P450 family 1 subfamily B member 1)
- EGLN3 (egl-9 family hypoxia inducible factor 3)
- EPHA3 (EPH receptor A3)
- GJA1 (gap junction protein alpha 1)
- HAPLN1 (hyaluronan and proteoglycan link protein 1)
- IGF1R (insulin like growth factor 1 receptor)
- IRX3 (iroquois homeobox 3)
- ITM2A (integral membrane protein 2A)
- KYNU (kynureninase)
- MGST1 (microsomal glutathione S-transferase 1)
- MIR99AHG (mir-99a-let-7c cluster host gene)
- NEBL (nebulette)
- PEG10 (paternally expressed 10)
- SMARCA2 (SWI/SNF related BAF chromatin remodeling complex subunit ATPase 2)
- TFPI2 (tissue factor pathway inhibitor 2)
- THSD7A (thrombospondin type 1 domain containing 7A)
- TWIST1 (twist family bHLH transcription factor 1)
- UACA (uveal autoantigen with coiled-coil domains and ankyrin repeats)
- VWDE (von Willebrand factor D and EGF domains)
- ZBTB20 (zinc finger and BTB domain containing 20)
